Dihydromorphine Action Pathway
Homo sapiens, PathWhiz, Enrichment Map gene sets

Identifier: PW000666

Genes (30):
GRIN2A, ATP1A3, CACNA1A, HTR1A, POMC, CHRNB2, KCND2, OPRM1, SLC6A3, GRIN1, SCN10A, GRIN3A, CHRNA4, FXYD2, ATP1A1, ATP1B4, KCNIP2, ATP1A2, ATP1B2, ADRA1A, SCN1B, SLC6A4, ATP1B3, ATP1A4, CACNB1,
ATP1B1, SLC6A2, PCSK2, DRD1, CACNA2D2
